Organism: Homo sapiens
Source: Enrichr library Rummagene signatures
Set type: gene sets mined from supplementary tables of open-access papers
Resource: https://rummagene.com/

Labelled down (13):
ADCY2, CALML3, DVL2, EDNRB, FZD1, FZD4, GNAO1, MAP2K2, MAPK3, MITF, WNT10B, WNT4, WNT6

Gene set: PMC5752532-oncotarget-08-109436-s004.xlsx-Cancer Vs Normal-down-Melanogenesis
Study: PMC5752532
